Organism: Homo sapiens
Source: Gene Ontology annotations
Aspect: biological process
Evidence codes: IDA direct assay; IEA electronic annotation

Genes annotated directly (2):
- PPP5C (protein phosphatase 5 catalytic subunit): involved in, IEA
- LMO3 (LIM domain only 3): involved in, IDA (occurs in visceral abdominal adipose tissue) PMID:23823477

GO term: positive regulation of nuclear receptor-mediated glucocorticoid signaling pathway
Any process that activates or increases the frequency, rate or extent of nuclear receptor-mediated glucocorticoid signaling pathway.
Identifier: GO:2000324
Synonyms: positive regulation of glucocorticoid receptor signaling pathway; positive regulation of glucocorticoid receptor signalling pathway
Parent terms: is a positive regulation of intracellular steroid hormone receptor signaling pathway; is a regulation of nuclear receptor-mediated glucocorticoid signaling pathway
Regulates: positively regulates nuclear receptor-mediated glucocorticoid signaling pathway
